ligand gated channel activity variant
Caenorhabditis elegans, WormBase phenotype annotations

Animals exhibit variations in the actions of a channel that catalyses the transmembrane transfer of a cation when acetylcholine has been bound by the channel complex or one of its constituent parts compared to control animals.

Identifier: WBPhenotype:0001783
Parent terms: is a drug response variant; is a acetylcholine synaptic transmission variant; is a membrane trafficking variant

Genes whose perturbation gives this phenotype (5):
- lev-8 (AcetylCholine Receptor): (allele) WBPaper00031930
- lev-10 (CUB domain-containing protein): (allele) WBPaper00031930
- eat-18 (uncharacterized protein): (allele) WBPaper00031930
- nra-2 (Nicalin): (allele) WBPaper00034730
- lev-1 (Acetylcholine receptor subunit beta-type lev-1): (allele) WBPaper00031930
